GO term: oxidized pyrimidine DNA binding
Species: Macaca mulatta
Database: Gene Ontology annotations
Description: Binding to a DNA region containing an oxidized pyrimidine residue.
Identifier: GO:0032358
Synonyms: oxidised pyrimidine DNA binding; oxidized pyrimidine base DNA binding; oxidized pyrimidine nucleobase DNA binding
Parent terms: is a oxidized DNA binding
Aspect: molecular function
Evidence codes: IEA electronic annotation

Genes annotated directly (1):
- RPS3 (ribosomal protein S3): enables, IEA
